Transcription factor: FOXD4L4 (forkhead box D4 like 4)
Species: Homo sapiens
Database: ChEA3 tissue library, other lower GI
Content: genes co-expressed with the factor in samples of this tissue

Co-expressed genes (300):
CTC-281F24.5, CLUHP10, AC138028.1, CICP14, RPL23AP42, FAM168A, RGP1, HMGN2P13, RP1-300I2.2, TCAF1P1, OR10J5, UBE2CP2, LCN1P1, RP11-1212A22.4, PBX2, SLC35E2B, COX5BP6, GPR107, CRAMP1, UNC119B, RPL23AP80, MT1XP1, TMEM184B, RP5-1061H20.3, NUMA1,
RPL23AP47, HMGN2P15, INTS3, EP400, SRCAP, BCRP8, MORC2, KDM5C, ANKFY1, RP11-927P21.12, CTB-180A7.8, WASHC2C, AP001052.1, TSSK5P, AC138969.4, ANKRD52, CASC3, TBC1D2B, CH17-5A7.1, ISY1-RAB43, FAM219B, MTMR3, PTPRS, KLC2, RP11-379K17.5,
RCC2, ATXN1L, AC000041.10, ACIN1, CALML6, NPIPA1, GMCL2, MCM3AP, ELMO2, SNRPCP16, HDAC3, KMT2D, NDUFA3P1, VPS52, TRMT112P3, LDB1, RP11-460I13.6, SEC24C, ATF7, ZNRF2P1, AC009474.2, RP11-45M22.4, KDM4A, ATXN2L, RP11-1012A1.10,
CCNQP3, NBPF8, PRRC2B, ZC3H7B, AMFR, OR13E1P, ACLY, PHC1, MAST2, BLTP2, ZFTA, PLCG1, WASH5P, FBXL19, AMOTL1, MPRIP, GALNT2, CLK2P1, GCN1, SRRM2, TRIM25, USP22, MEIS3P2, RAP1GAP2, ARHGEF17,
NUTM2E, AC006987.5, RBM5, SMURF1, AC079781.5, MAU2, CICP3, ADCY6, CHTF8, HOXD12, CTDSP2, UBE2Z, CUL9, SRSF9, GTF3C2, MDC1, TET3, MAML1, LRIG1, CS, ST13P6, FAM90A24, ANKHD1-EIF4EBP3, ODF4, RP11-751K21.1,
EIF4BP3, FAM86MP, SUN2, DDX42, RP11-350J20.9, AC011999.1, ERMAP, ERGIC1, AGRN, AC009336.19, ZNF740, PRDM4, PTPN9, MAN2A2, BAHD1, ZNF512B, NRBP2, CNOT12, NUTM2A, RBM15B, DIDO1, RP11-109M19.4, OR14J1, GU182353.1, ZNF275,
VN1R6P, RP11-959F10.5, ZNF384, SMPD4P2, TLR9, RNF185, RP11-457K10.2, RNF225, UBA1, KB-1572G7.5, RPS27P29, RP11-22B23.2, NOMO1, RP11-735A19.3, MBD1, SELENON, KANK1, BRD1, BCL9L, SENP3, DVL3, LARGE1, EIF4EBP1P1, FOXK2, TEX261,
KDM2A, RUSF1, RPL23AP69, OR2A14, AMMECR1L, GOLGA2P10, TAF1, ZSWIM8, FAM86LP, RP11-1006G14.3, CICP4, PRRC2A, USP19, EP300, RAI1, CLEC2A, GU182352.1, DCAF12, ARID1A, PVALEF, KRT83, YLPM1, SREBF2, SLC20A1P3, VN1R4,
CDY1, GTPBP2, CHD3, LARP1, PTPN21, ARHGEF11, TMSB4XP1, QRICH1, RP13-685P2.8, ATXN7L3B, PRAMEF32P, GANAB, TFDP1, ZNF862, CERS2, KRTAP10-5, PRPF8, CCAR2, RP11-346J10.2, SNX1, COL1A2, GLE1, MTOR, OR5AH1P, FTH1P16,
SNX19, KB-1269D1.8, CRTC3, RP11-440J4.2, SNRPCP13, TRRAP, RBM8B, STK36, PCGF3, CSPG4P10, PHB1P9, RP11-439M15.1, TRIM39, RP13-685P2.7, HNRNPL, PARP1, OR51C1, DOCK1, OR5BB1P, RIOK3P1, LLNLR-276E7.1, NUTM2D, RTL6, RP11-887P2.3, INPPL1,
UBE2Q1, RPL23AP72, HNRNPUL2-BSCL2, SIN3A, PHF2, RP11-671M22.4, PDPR, SPDYE12, OR5M10, ACTG1, SRPRA, SMARCD1, COL4A2, NBPF3, CYP4F10P, AP000593.5, YEATS2, EEF2, XPO7, GALNT11, CTC-308K20.4, MCCD1P1, GPR50, GOLGA8H, ADD1,
NDST1, ESYT1, TSGA10IP, SGSM2, TSPOAP1, HMGN2P6, ZNF410, ZMIZ1, RP11-1223D19.5, TRAJ54, KIAA1191, ZNF592, ELOA, TTC28, PTPRM, TRPC4AP, OR8B6P, OR8U1, OR8U8, EEF2K, SSPOP, SLC39A7, JRK, AC009977.1, ZBTB40
